# TIGD4 (tigger transposable element derived 4)

Organism: Homo sapiens
Source: ChEA3 tissue library, heart
Content: genes co-expressed with the factor in samples of this tissue

Co-expressed genes (299):
TRIM36, SCML2, DNA2, ADGRV1, MSH6, MSANTD3-TMEFF1, ZNF681, ZNF214, MSH2, FAM169A, ZNF730, CCDC138, ZNF732, RAB39A, NDC1, LGR4, HAUS1, MEX3C, HNRNPA1, ZNF138, PPAT, CECR2, E2F5, RNF138, CNTNAP2,
TTK, PTPRZ1, NUP205, MBTD1, FZD3, CTD-2561J22.2, ZGRF1, FLVCR1, LGR5, KLHL23, WNK3, MTF2, SINHCAF, HAS2, ZNF286A, PALS2, RPL4, RP5-862P8.2, RPLP0, ADAMTS20, ZNF92, NUDT21, HELLS, ZIK1, SMARCAD1,
SUV39H2, SALL4, CENPH, FAR2P3, SYNDIG1L, CLCN5, MAP3K9, TMSB15A, RP11-746P2.3, MASTL, PROKR1, COL25A1, ETNK1, BNIP3P17, PRTG, FANCD2, CDC7, NPM1, ZNF334, XRCC5, LRP1B, EIF4B, EEF1G, ACVR2B, ABHD17B,
PLCH1, USP51, TFAM, NELL2, ANAPC1, ESCO1, KCNK5, RBBP8, BRIP1, CPSF6, CHEK1, ZSCAN12, CELSR3, CDC25C, FBXO5, SOX11, ZNF443, ZNF627, DEPDC1B, RAD54B, H1-3, GREB1L, FANCI, SMC3, NCAN,
JAKMIP2, NONO, LIN28A, ZNF195, DSG2, DBF4, IPO5, NUP160, PLK4, GAD1, TXNDC16, C4orf46, ZNF737, RIMBP3C, RP11-255H23.2, ARL5B, ZNF663P, GNAL, ZNF146, AUNIP, KDM1A, DNAAF2, H2AC7, PMS1, BAG4,
CDCA7, DDIAS, SETDB1, SCN11A, GRIN2B, MIS12, GMPS, WDHD1, GSTCD, CRACD, TOMM20, P3H2, LTA4H, SLC16A9, ZIC3, DSCC1, DISP3, RBBP4, STOX1, RP11-478C6.6, ZNF850, DEK, PPM1H, RBM12, FUBP1,
ZNF43, HAUS6, PSIP1, CCNJ, KEL, LAMA1, TENM4, SELENOI, RP11-244E17.1, FANCB, ZDHHC23, NCAPG2, VMA21, PURG, DSC2, ZSCAN21, XPO1, NUDT10, FAM234B, CPSF3, ZNF124, PTPN13, TMPO, SIKE1, INAVA,
H2BC9, LRRC9, MIS18BP1, TIA1, TRIM71, RFX3, KIF5C, RFWD3, ARHGAP42, TCF20, CDC25A, RP11-40A7.2, SIRT1, BORA, ZBTB34, MCM10, ZNF726, DLGAP5, CHEK2, DHX9, ORC1, HHIPL2, TOPBP1, LIX1, ARHGAP19,
RMI1, EIF3E, HMGCR, C1GALT1, C5, CSE1L, GPRIN2, NXPH2, PSKH2, CPLX2, TACR3, USP1, HNRNPR, MIB1, ZBBX, RPL9, FZD7, ZNF678, KDM6A, SIX4, CACHD1, EIF3L, TDP1, ITGB3BP, ZNF649,
ELOVL6, HOXB1, RPS18, SLC25A13, CENPU, FANCL, EML4, N4BP2, RRP1B, TET1, TAF4B, CRYGN, LONRF1, NUP155, RFC3, CCNG1, RP11-520B13.8, SLC5A3, CEP72, FBN3, TRMT11, C14orf39, OTUD3, RALGPS2, WDCP,
IREB2, NLN, DCLRE1A, STRBP, ZNF180, PRKDC, CENPK, CDK1, ITPRIPL1, LMNB1, PCNA, MEIS1, RASSF10, CCDC77, SEMA3E, DCPH1, TEKT2, WDR75, THOC1, PANK3, REST, PPP4R3A, KIF15, CCT2, IMPDH2,
NUP50, SLC35F3, DTL, SPOCK3, STIL, WDR35, MATR3, PHF6, PAICS, RPL6, UNG, ZMYM1, ZFP62, ECT2, ZRANB3, LDAH, ZSCAN29, CDK5R1, ATL2, ZNF33B, EXOSC2, ZNF826P, SPAG5, CRKL
